# RBSN (rabenosyn, RAB effector)

Organism: Homo sapiens
Source: ChEA3 tissue library, hematopoietic
Content: genes co-expressed with the factor in samples of this tissue

Co-expressed genes (300):
BUD31P1, COTL1P1, YBX2P1, MTND1P7, RP11-1134I14.4, KRT43P, OLFM1, CICP8, SEC11B, RPL23P10, SLC25A15P1, GNGT2, AC069157.1, RP11-158I3.1, OR5S1P, OR5D18, RP11-536C10.19, RNFT1P3, OR51P1P, CSN1S2AP, RP11-18O11.1, OR5L1, CRCP, KRT18P42, RP11-385J1.3,
OR8V1P, RP11-1267H10.3, COPS5P1, CTD-2258A20.3, RP11-486M3.2, CTD-2544L4.1, SCN8A, CH17-60O17.1, NCAPD2P1, DUSP14, CTC-459F4.7, OTOP1, PRSS45P, OR4A44P, RP1-258N20.3, ISM2, ADAM5, C2orf92, ZNF785, TLCD3B, NALCN, ECT2L, SUDS3P1, SLC22A20P, CALCOCO2,
AC002069.5, MYCBPAP, RP11-427P5.2, AC138649.1, PGC, RP11-551L14.4, PRSS44P, KCNJ6, RP11-438O11.1, TMEFF1, AP001052.1, SNX20, RNF183, RP11-338N12.1, BARX2, ZBTB17, RP11-290L7.3, TRPC7, ASZ1, HSPA4L, CALM2, CFDP1, NF1P6, TMEM9, HES4,
ZNF444, GAS2, PHAX, DBT, KRTAP21-1, NR1I3, AMER3, SNTG1, AC068533.7, LURAP1, HSP90AB7P, OR6B3, FCRL3, QRICH2, RP11-286N22.8, CYP1A2, CREB3L1, CLCN2, PODNL1, TSPY10, RP11-597A11.3, SERTAD1, DUX4L32, MITD1, EPHB2,
PON3, KRT38, CEP295NL, C18orf32, BST2, GTF2H2C, SLC6A16, PCDHB5, SLC25A41, MTCO3P21, HSBP1L1, GOLM1, C8orf34, RP4-777O23.3, ASB18, RP11-1016B18.1, PPARGC1A, AFAP1, TOGARAM1, AC016712.1, DNAH10OS, PCDHB1, COL15A1, STARD10, ABI2,
NMT2, LRRC74B, C16orf95, HHATL, PKNOX1, SLC35B1, ACTG1P9, SLC25A53, RP11-345J4.6, CALN1, RP11-44D5.1, LRRN2, HSPA8P4, ZNF707, AC156455.2, PLA2R1, WNK3, BCAS4, RIPPLY3, RP11-114M1.3, CTD-2557P19.4, RP11-38O23.4, RAB29, SLC14A2, SPIRE2,
HDAC4, PCDHA4, TMPRSS4, LL22NC03-80A10.6, GTF2H2, SIGLEC5, MDS2, DEPDC1B, KLHL33, CDC20B, CTD-2554C21.2, DOC2A, GIMAP1, CYSLTR1, RFTN1P1, HMGB1P39, ZNF713, TMEM266, UBE2D4, KRTAP9-6, IGHVII-30-43, PIGP, ZBTB8B, MGAT4C, KCNH6,
CHST12, BMS1P15, GDA, SLC29A4P2, ANKUB1, ZNF471, PNOC, KLHL40, AC004076.7, RP11-467J12.4, FMN1, VMAC, ZNF382, RP6-22P16.1, ANXA13, AL354828.1, LILRA5, HCAR1, MCRIP2, CACNA1A, FTLP10, IGHVII-28-2, MERTK, QPRT, DNAAF1,
KCNS2, LTO1, UNC13A, GFAP, MEAK7, GRAMD4P3, THOP1, CCDC30, ZNF506, BPIFB1, FAM161B, KCNG1, ZNF43, RP11-47I22.4, MYORG, CMTM6, SLC61A1, RP11-241F15.7, GLRA2, DSG3, LAMTOR4, AMN1, SLC30A4, SLC46A1, BORCS5,
PRAMEF20, SUMF1, AC073065.3, KLHL26, SOX13, CHST9, TMEM169, NEB, ARMH4, SSTR2, ANGPT4, GPR157, BEND2, SORBS2, EFCAB12, DRAXIN, CDKL5, CPT1C, RP11-570L14.1, ARHGAP28, RP11-327P2.7, TSPY8, SPRED3, ZNF724, IDO2,
RP11-615I16.1, MARVELD3, OPRD1, RPAP2, CIROZ, ZNF681, PNPO, LIMK1, SYT17, TMEM120B, RP11-136I14.3, TEX13C, CEACAM19, HSPA9P1, MRLN, UTP18, HNF4G, ONECUT3, PTPN3, ZNF571, OTUD7B, SAG, WBP2, KCNA2, CSRP3,
FBXO48, BICRA, SLITRK2, SULT1B1, KLHL8, GTF2IRD2, LRCH3, MSANTD1, NAP1L6P, KCNMB3P1, ACADL, SPATA31C1, C15orf40, ZBTB8A, TMEM45A, DLK2, ZSWIM1, ZNF383, INSRR, DENND2A, SLC25A33, DNAH9, C2orf81, ABCA9, PDZD9
